Organism: Homo sapiens
Source: miEAA, miRTarBase mature

microRNAs (1):
hsa-miR-1-3p

microRNA set: TIGD4
